GO term: vitamin transport
Species: Danio rerio
Database: Gene Ontology annotations
Description: The directed movement of vitamins into, out of or within a cell, or between cells, by means of some agent such as a transporter or pore. A vitamin is one of a number of unrelated organic substances that occur in many foods in small amounts and that are necessary in trace amounts for the normal metabolic functioning of the body.
Identifier: GO:0051180
Parent terms: is a transport
Child terms with annotated genes: biotin transport (1); thiamine transport (1); cobalamin transport (1); riboflavin transport (5); vitamin transmembrane transport (9); dehydroascorbic acid transport (7)
Aspect: biological process
Evidence codes: IBA biological aspect of ancestor; IEA electronic annotation

Genes annotated directly (1):
- ttpa (tocopherol (alpha) transfer protein): involved in, IBA

Genes annotated directly: involved in, IEA (5):
- slc19a1 (solute carrier family 19 member 1)
- gc (GC vitamin D binding protein)
- slc19a3b (solute carrier family 19 member 3b)
- slc19a2 (solute carrier family 19 member 2)
- slc19a3a (solute carrier family 19 member 3a)

Further genes annotated to more specific terms (17):
abcg2d, rtbdn, slc23a1, slc23a2, slc2a11a, slc2a11b, slc2a15a, slc2a1b, slc2a1c, slc2a3a, slc2a9l1, slc44a4, slc52a3-1, slc52a3-2a, slc52a3-2b, slc5a6a, tcn2
